Organism: Mus musculus
Source: miEAA, miRTarBase mature

microRNAs (7):
mmu-miR-136-5p, mmu-miR-17-5p, mmu-miR-181a-5p, mmu-miR-223-3p, mmu-miR-297a-5p, mmu-miR-30e-5p, mmu-miR-340-5p

microRNA set: Robo2
